Organism: Homo sapiens
Source: DISEASES (Jensen lab), knowledge channel; confidence from 1 to 5

Genes annotated directly: confidence 5, MedlinePlus (4):
PRRT2, SCN1A, CACNA1A, ATP1A2

Term: familial hemiplegic migraine
A migraine with aura that is characterized by temporary numbness or weakness, often affecting one side of the body (hemiparesis). Additional features of an aura can include difficulty with speech, confusion, and drowsiness.
Identifier: DOID:0060178
Synonyms: familial hemiplegic migraines
Parent terms: is a migraine with aura
